Gene set: PMC11328671-jitc-12-4-s003.pdf-449-ZNF692_ZNF692
Species: Homo sapiens
Database: Harmonizome dataset Rummagene Transcription Factor Associations 2026
Study: PMC11328671
Set type: transcription factor
Association: gene-transcription factor associations from automated text-mining of biomedical literature
Measurement: association by text-mining

Genes (53):
- ZNF738 (zinc finger protein 738)
- ZNF696 (zinc finger protein 696)
- ZNF700 (zinc finger protein 700)
- ZNF70 (zinc finger protein 70)
- ZNF71 (zinc finger protein 71)
- ZNF728 (zinc finger protein 728)
- ZNF710 (zinc finger protein 710)
- ZNF717 (zinc finger protein 717)
- ZNF76 (zinc finger protein 76)
- ZNF705B (zinc finger protein 705B)
- KRABD5 (KRAB domain containing 5)
- ZNF764 (zinc finger protein 764)
- ZNF714 (zinc finger protein 714)
- ZNF699 (zinc finger protein 699)
- ZNF749 (zinc finger protein 749)
- ZNF740 (zinc finger protein 740)
- ZNF736 (zinc finger protein 736)
- ZNF737 (zinc finger protein 737)
- ZNF697 (zinc finger protein 697)
- ZNF765 (zinc finger protein 765)
- ZNF703 (zinc finger protein 703)
- ZNF747 (zinc finger protein 747)
- ZNF729 (zinc finger protein 729)
- ZNF74 (zinc finger protein 74)
- ZNF705G (zinc finger protein 705G)
- ZNF701 (zinc finger protein 701)
- ZNF761 (zinc finger protein 761)
- ZNF732 (zinc finger protein 732)
- ZNF750 (zinc finger protein 750)
- ZNF716 (zinc finger protein 716)
- ZNF7 (zinc finger protein 7)
- ZNF709 (zinc finger protein 709)
- ZNF726 (zinc finger protein 726)
- ZNF727 (zinc finger protein 727)
- ZNF721 (zinc finger protein 721)
- ZNF746 (zinc finger protein 746)
- ZNF713 (zinc finger protein 713)
- ZNF706 (zinc finger protein 706)
- ZNF695 (zinc finger protein 695)
- ZNF705D (zinc finger protein 705D)
- ZNF724 (zinc finger protein 724)
- ZNF718 (zinc finger protein 718)
- ZNF711 (ZFX family zinc finger ZNF711)
- ZNF735 (zinc finger protein 735)
- ZNF763 (zinc finger protein 763)
- ZNF708 (zinc finger protein 708)
- ZNF707 (zinc finger protein 707)
- ZNF75D (zinc finger protein 75D)
- ZNF730 (zinc finger protein 730)
- ZNF766 (zinc finger protein 766)
- ZNF75A (zinc finger protein 75A)
- ZNF705A (zinc finger protein 705A)
- ZNF704 (zinc finger protein 704)
